Organism: Homo sapiens
Source: miEAA, miRTarBase mature

microRNAs (1):
hsa-miR-335-5p

microRNA set: ASIP
